positive regulation of insulin-like growth factor receptor signaling pathway
Homo sapiens, Gene Ontology annotations

Any process that increases the frequency, rate or extent of insulin-like growth factor receptor signaling.

Identifier: GO:0043568
Synonyms: positive regulation of IGF receptor signaling pathway; positive regulation of IGF receptor signalling pathway; positive regulation of insulin-like growth factor receptor signalling pathway; up regulation of insulin-like growth factor receptor signaling pathway; up-regulation of insulin-like growth factor receptor signaling pathway; upregulation of insulin-like growth factor receptor signaling pathway
Parent terms: is a positive regulation of signal transduction; is a regulation of insulin-like growth factor receptor signaling pathway
Regulates: positively regulates insulin-like growth factor receptor signaling pathway
Aspect: biological process
Evidence codes: IDA direct assay; IMP mutant phenotype; ISS sequence or structural similarity; NAS non-traceable author statement

Genes annotated directly (9):
- GHRHR (growth hormone releasing hormone receptor): involved in, NAS PMID:11773624
- GHRH (growth hormone releasing hormone): involved in, NAS PMID:11773624
- GH1 (growth hormone 1): involved in, IDA PMID:7565946
- THORLNC (testis associated oncogenic lncRNA): involved in, IMP (part of positive regulation of cell population proliferation; part of mRNA stabilization) PMID:29245011
- WNT1 (Wnt family member 1): involved in, IDA PMID:12154096
- MYORG (myogenesis regulating glycosidase): involved in, ISS
- PHIP (PHIP subunit of CUL4-Ring ligase complex): involved in, ISS
- CDH3 (cadherin 3): acts upstream of positive effect, IMP (occurs in hair follicle) PMID:22696062
- IGF1 (insulin like growth factor 1): involved in, IDA PMID:10766744; IDA PMID:7688386
